GO term: snoRNA guided rRNA pseudouridine synthesis
Species: Candida albicans SC5314
Database: Gene Ontology annotations
Description: The intramolecular conversion of uridine to pseudouridine in an rRNA molecule during ribosome biogenesis using a snoRNA guide that targets the position of pseudouridylation.
Identifier: GO:0000454
Parent terms: is a rRNA pseudouridine synthesis
Aspect: biological process
Evidence codes: IBA biological aspect of ancestor

Genes annotated directly (1):
- GAR1 (H/ACA snoRNP pseudouridylase subunit): involved in, IBA
